cellular response to nicotine
Sus scrofa, Gene Ontology annotations

Any process that results in a change in state or activity of a cell (in terms of movement, secretion, enzyme production, gene expression, etc.) as a result of a nicotine stimulus.

Identifier: GO:0071316
Parent terms: is a response to nicotine; is a cellular response to chemical stimulus
Aspect: biological process
Evidence codes: IEA electronic annotation

Genes annotated directly: involved in, IEA (4):
- RELA (RELA proto-oncogene, NF-kB subunit)
- BAD (BCL2 associated agonist of cell death)
- TNF (tumor necrosis factor)
- NFKB1 (nuclear factor kappa B subunit 1)
